GO term: glycogen binding
Species: Rattus norvegicus
Database: Gene Ontology annotations
Description: Binding to glycogen.
Identifier: GO:2001069
Parent terms: is a polysaccharide binding
Aspect: molecular function
Evidence codes: IBA biological aspect of ancestor; IEA electronic annotation; ISO sequence orthology; ISS sequence or structural similarity

Genes annotated directly (5):
- Epm2a (EPM2A glucan phosphatase, laforin): enables, ISS; ISO
- Ppp1r3c (protein phosphatase 1, regulatory subunit 3C): enables, IBA; ISO
- Ppp1r3f (protein phosphatase 1 regulatory subunit 3F): enables, IBA; IEA; ISO
- Ppp1r3g (protein phosphatase 1, regulatory subunit 3G): enables, ISO
- Stbd1 (starch binding domain 1): enables, IEA; ISS; ISO

Genes annotated directly: enables, IBA (4):
Ppp1r3a, Ppp1r3b, Ppp1r3d, Ppp1r3e

Shown not to apply (1):
- Epm2a : enables, ISO
